Organism: Homo sapiens
Source: Harmonizome dataset GeneRIF Biological Term Annotations
Set type: biological term
Association: gene-biological term associations from literature-supported statements describing functions of genes
Measurement: association by literature curation

Genes (16):
EGF LUM MYP2 TOB1 TMCO5A PML ELN GUCY2C SOX3 SIX3 TGFB1 GREB1 PTPRN TGIF1 HGF SHH

Gene list: tgif
